Organism: Homo sapiens
Source: Enrichr library Reactome Pathways 2024
Set type: genes taking part in a curated pathway
Resource: https://reactome.org/download-data

Genes (44):
- PSMB6 (proteasome 20S subunit beta 6)
- PSMD11 (proteasome 26S subunit, non-ATPase 11)
- TP53 (tumor protein p53)
- PSMD2 (proteasome 26S subunit ubiquitin receptor, non-ATPase 2)
- SEM1 (SEM1 26S proteasome subunit)
- MDM2 (MDM2 proto-oncogene)
- PSMC1 (proteasome 26S subunit, ATPase 1)
- PSMD12 (proteasome 26S subunit, non-ATPase 12)
- COP1 (COP1 E3 ubiquitin ligase)
- PSMB4 (proteasome 20S subunit beta 4)
- PSMD7 (proteasome 26S subunit, non-ATPase 7)
- PSMA2 (proteasome 20S subunit alpha 2)
- PSMD14 (proteasome 26S subunit, non-ATPase 14)
- PSMC4 (proteasome 26S subunit, ATPase 4)
- PSMA1 (proteasome 20S subunit alpha 1)
- ADRM1 (ADRM1 26S proteasome ubiquitin receptor)
- PSMD6 (proteasome 26S subunit, non-ATPase 6)
- UBA52 (ubiquitin A-52 residue ribosomal protein fusion product 1)
- PSMA5 (proteasome 20S subunit alpha 5)
- PSMB2 (proteasome 20S subunit beta 2)
- RPS27A (ribosomal protein S27a)
- PSMB5 (proteasome 20S subunit beta 5)
- PSMD1 (proteasome 26S subunit, non-ATPase 1)
- PHF20 (PHD finger protein 20)
- UBB (ubiquitin B)
- PSMB1 (proteasome 20S subunit beta 1)
- MDM4 (MDM4 regulator of p53)
- UBC (ubiquitin C)
- PSMD3 (proteasome 26S subunit, non-ATPase 3)
- PSMA6 (proteasome 20S subunit alpha 6)
- PSMB7 (proteasome 20S subunit beta 7)
- CDKN2A (cyclin dependent kinase inhibitor 2A)
- PSMB3 (proteasome 20S subunit beta 3)
- PSMA7 (proteasome 20S subunit alpha 7)
- PSMC2 (proteasome 26S subunit, ATPase 2)
- PSMD8 (proteasome 26S subunit, non-ATPase 8)
- PSMC6 (proteasome 26S subunit, ATPase 6)
- PSMA3 (proteasome 20S subunit alpha 3)
- ATM (ATM serine/threonine kinase)
- PSMC5 (proteasome 26S subunit, ATPase 5)
- PSMC3 (proteasome 26S subunit, ATPase 3)
- PSMD13 (proteasome 26S subunit, non-ATPase 13)
- PSMA4 (proteasome 20S subunit alpha 4)
- CHEK2 (checkpoint kinase 2)

Set: Stabilization Of P53
